Organism: Homo sapiens
Source: MSigDB 2026.2.Hs, WikiPathways

Members (31):
PDGFRB TCF7 PIK3CA CREBBP PDGFA MTOR NFKBIA CASP9 GRB2 CDKN1A CTNNB1 NFKB1 IKBKG MAP2K2 RAF1 MDM2 BAD MAPK1 SOS1 FOXO1 KLK3 CREB3L1 CDKN1B MAP2K1 AKT3
CCND1 AR TP53 BCL2 KRAS GSK3B

Gene set: WP_MIRNA_REGULATION_OF_PROSTATE_CANCER_SIGNALING
miRNA regulation of prostate cancer signaling
Exact source: WP3981
